Organism: Homo sapiens
Source: TFLink, small- and large-scale evidence

Targets (1):
FASLG

Transcription factor: PDCD11 (programmed cell death 11)
